Basophils, Lung
Mus musculus, singleCellBase

Papers: Lung Single-Cell Signaling Interaction Map Reveals Basophil Role in Macrophage Imprinting | CDK7 Inhibition Potentiates Genome Instability Triggering Anti-Tumor Immunity in Small Cell Lung Cancer
Tissue: Lung

Markers, PMID 30318149 (1):
Mcpt8

Markers, PMID 31883968 (1):
- Cd200r3 (CD200 receptor 3)
